Organism: Homo sapiens
Source: Harmonizome dataset InterPro Predicted Protein Domain Annotations
Set type: protein domain
Association: protein-protein domain associations by sequence similarity to domain signatures
Measurement: association by computational motif search

Genes (11):
GBP7, ATL2, GBP3, GBP4, ATL1, RNF112, ATL3, GBP6, GBP1, GBP2, GBP5

Gene set: GB1/RHD3-type guanine nucleotide-binding (G) domain
Link: https://www.ebi.ac.uk/interpro/entry/IPR030386
